Gene list: Superficial cellulitis and abscess
Species: Homo sapiens
Database: Enrichr library PheWeb 2019
Set type: genes mapped to variants associated with a trait
Resource: http://pheweb.sph.umich.edu/

Genes (19):
- ADGRA1 (adhesion G protein-coupled receptor A1)
- ADGRL3 (adhesion G protein-coupled receptor L3)
- BCL2 (BCL2 apoptosis regulator)
- ESR1 (estrogen receptor 1)
- HAND2 (heart and neural crest derivatives expressed 2)
- HEMK2 (HemK methyltransferase 2, ETF1 glutamine and histone H4 lysine)
- IL17A (interleukin 17A)
- MZT2A (mitotic spindle organizing protein 2A)
- NKD2 (NKD inhibitor of Wnt signaling pathway 2)
- OSR1 (odd-skipped related transcription factor 1)
- PCTP (phosphatidylcholine transfer protein)
- RGS6 (regulator of G protein signaling 6)
- RHOG (ras homolog family member G)
- SEMA5A (semaphorin 5A)
- SORCS1 (sortilin related VPS10 domain containing receptor 1)
- SPAM1 (sperm adhesion molecule 1)
- SPRY2 (sprouty RTK signaling antagonist 2)
- TSHZ3 (teashirt zinc finger homeobox 3)
- USH2A (usherin)
